spermathecal-uterine junction(WBbt:0006756)
Caenorhabditis elegans, WormEnrichr library Anatomic Associations WormBase 2018

Set type: genes associated with an anatomical structure

Genes (25):
rig-4, nex-1, nck-1, itr-1, unc-32, inx-5, nhx-3, let-502, srp-6, lin-3, gly-2, dkf-2, rsef-1, dhhc-11, gem-4, lis-1, ceh-48, lim-6, xnp-1, inx-13, ZK632.12, mnm-2, jun-1, hsp-43, ina-1
